positive regulation of fatty acid beta-oxidation
Homo sapiens, miEAA, miRPathDB GO Biological process mature

microRNAs (3):
- hsa-miR-145-5p
- hsa-miR-33a-5p
- hsa-miR-126-3p
